sexual reproduction
Candida albicans SC5314, Gene Ontology annotations

A type of reproduction that combines the genetic material of two gametes (such as a sperm or egg cell or fungal spores). The gametes have an haploid genome (with a single set of chromosomes, the product of a meiotic division) and combines with one another to produce a zygote (diploid).

Identifier: GO:0019953
Parent terms: is a reproductive process
Child terms with annotated genes: conjugation with cellular fusion (39); mating (9); meiotic cell cycle (84)
Aspect: biological process
Evidence codes: IBA biological aspect of ancestor

Genes annotated directly: involved in, IBA (6):
- CAALFM_C107040CA (uncharacterized protein)
- CAALFM_C110810WA (uncharacterized protein)
- CPH1 (homeodomain family transcription factor)
- PRY1 (Pry1p)
- RBE1 (sterol-binding protein)
- RBT4 (Rbt4p)

Further genes annotated to more specific terms (129):
- ACF2 (Acf2p)
- AHR1 (Zn(II)2Cys6 transcription factor AHR1)
- BEM1 (phosphatidylinositol-3-phosphate-binding protein)
- BUB1 (protein kinase)
- C6_01020W_A
- CAALFM_C101180CA (uncharacterized protein)
- CAALFM_C106320WA (uncharacterized protein)
- CAALFM_C111250WA (microtubule-binding protein)
- CAALFM_C112840WA (uncharacterized protein)
- CAALFM_C113690CA (SNAP receptor)
- CAALFM_C114060WA (17-beta-hydroxysteroid dehydrogenase-like protein)
- CAALFM_C205900WA (SUMO ligase)
- CAALFM_C207530CA (serine/threonine protein kinase)
- CAALFM_C304040WA (uncharacterized protein)
- CAALFM_C401950WA (F-actin-capping protein subunit beta)
- CAALFM_C402820WA (MutS family protein)
- CAALFM_C406150CA (uncharacterized protein)
- CAALFM_C406650WA (sorting nexin 1)
- CAALFM_C504790CA (uncharacterized protein)
- CAALFM_C600540WA (uncharacterized protein)
- CAALFM_C600770CA (uncharacterized protein)
- CAALFM_C703860WA (proteinase B)
- CAALFM_CR01180WA (uncharacterized protein)
- CAALFM_CR01790CA (MutS family protein)
- CAALFM_CR02680WA (kinetochore-associated Ndc80 complex subunit)
- CAALFM_CR04020CA (centrin)
- CAALFM_CR10180WA (uncharacterized protein)
- CAG1 (guanine nucleotide-binding protein subunit alpha)
- CDA2 (chitin deacetylase)
- CDC10 (septin)
- CDC28 (cyclin-dependent serine/threonine-protein kinase)
- CDC46 (MCM DNA helicase complex subunit)
- CDC47 (DNA replication licensing factor MCM7)
- CDC5 (polo kinase)
- CDC54 (MCM DNA helicase complex subunit)
- CEK1 (mitogen-activated serine/threonine-protein kinase)
- CEK2 (Cek2p)
- CHS5 (Chs5p)
- CLB2 (B-type cyclin)
- CMD1 (calmodulin)
- CSC25 (Ras family guanine nucleotide exchange factor)
- CSM1
- CST5 (Cst5p)
- CZF1 (Zn(II)2Cys6 transcription factor CZRF1)
- DLH1 (recombinase)
- EFG1 (KilA-N domain-containing central transcriptional regulator EFG1)
- ENG1 (endo-1,3(4)-beta-glucanase)
- ESP1 (separase)
- FAR1 (cyclin-dependent protein serine/threonine kinase inhibiting protein)
- FIG1 (Fig1p)
- FUS1 (Fus1p)
- HRR25 (serine/threonine protein kinase)
- HSE1 (ESCRT-0 subunit protein)
- HST6 (ATP-binding cassette alpha-factor transporter)
- HST7 (mitogen-activated protein kinase kinase)
- HTA1 (Hta1p)
- HYS2 (DNA-directed DNA polymerase delta subunit)
- IME2 (protein kinase)
- IPL1 (aurora kinase)
- JEM1 (Jem1p)
- KAR3 (Kar3p)
- KAR5 (Kar5p)
- MAD2 (spindle checkpoint protein)
- MCM2 (MCM DNA helicase complex subunit)
- MCM3 (MCM DNA helicase complex subunit)
- MCM6 (MCM DNA helicase complex subunit)
- MDS3 (Mds3p)
- MEC1 (protein kinase)
- MEC3 (Mec3p)
- MFALPHA (mating pheromone alpha)
- MPH1 (3'-5' DNA helicase)
- MPS1 (serine/threonine/tyrosine protein kinase)
- MRE11 (MRX complex nuclease subunit)
- MSH3 (mismatch repair protein)
- MYO2 (myosin 2)
- NDT80 (transcription factor)
- NIP100 (Nip100p)
- NTH1 (alpha,alpha-trehalase NTH1)
- NUF2 (kinetochore-associated Ndc80 complex subunit)
- PDS5 (Pds5p)
- PFY1 (profilin)
- PGA4 (1,3-beta-glucanosyltransferase)
- PHHB (4a-hydroxytetrahydrobiopterin dehydratase)
- POL2 (DNA polymerase epsilon catalytic subunit)
- PPH21 (phosphoprotein phosphatase 2A catalytic subunit)
- RAD1 (ssDNA endodeoxyribonuclease)
- RAD50 (MRX complex DNA-binding subunit)
- RAD51 (recombinase)
- RAD53 (serine/threonine/tyrosine protein kinase)
- RAD54 (DNA-dependent ATPase)
- RAD57 (putative DNA-dependent ATPase)
- RAS1 (Ras family GTPase)
- RBP1 (peptidylprolyl isomerase)
- RDH54 (DNA-dependent ATPase)
- REP1 (Rep1p)
- RFA1 (replication factor A subunit protein)
- RON1
- SEC14 (phosphatidylinositol/phosphatidylcholine transfer protein)
- SEC8 (exocyst subunit)
- SKP1 (SCF ubiquitin ligase subunit)
- SLM2 (phosphatidylinositol 4,5-bisphosphate-binding protein)
- SPC97
- SPC98 (Spc98p)
- SPO11 (Spo11p)
- SPO22 (Spo22p)
- SSN6 (transcription regulator)
- SSO2 (syntaxin)
- STE18 (Ste18p)
- STE2 (alpha-factor pheromone receptor)
- STE3 (Ste3p)
- STE4 (G protein subunit beta)
- STU2
- TEL1 (DNA-binding protein kinase)
- TOP2 (DNA topoisomerase 2)
- TPD3 (protein phosphatase 2A structural subunit)
- TPS1 (alpha,alpha-trehalose-phosphate synthase (UDP-forming) TPS1)
- TUB4 (gamma-tubulin)
- USO5 (Uso5p)
- VPS17 (retromer subunit)
- VPS22 (ESCRT-II subunit protein)
- VPS27 (ESCRT-0 subunit protein)
- VPS34 (phosphatidylinositol 3-kinase)
- WOR1 (transcription factor WOR1)
- WOR2 (Zn(II)2Cys6 transcription factor WOR2)
- WOR3 (Wor3p)
- WOR4 (Wor4p)
- XOG1 (glucan 1,3-beta-glucosidase)
- YCS4 (condensin subunit)
- YPT31 (Rab family GTPase)
